microRNA set: positive regulation of cyclase activity (GO:0031281)
Species: Homo sapiens
Database: miEAA, GO Annotations indirect mature

microRNAs (147):
- hsa-miR-30a-5p
- hsa-miR-877-5p
- hsa-miR-548f-5p
- hsa-miR-4712-3p
- hsa-miR-1234-3p
- hsa-miR-3137
- hsa-miR-7159-3p
- hsa-miR-6836-3p
- hsa-miR-19a-3p
- hsa-miR-4524a-5p
- hsa-miR-27a-3p
- hsa-miR-6831-3p
- hsa-miR-421
- hsa-miR-6892-3p
- hsa-miR-9-3p
- hsa-miR-4294
- hsa-miR-2276-5p
- hsa-miR-550a-3p
- hsa-miR-585-5p
- hsa-miR-4524b-5p
- hsa-miR-548s
- hsa-miR-140-3p
- hsa-miR-616-5p
- hsa-miR-106a-5p
- hsa-miR-205-5p
- hsa-miR-3164
- hsa-miR-579-3p
- hsa-miR-548aj-5p
- hsa-miR-19b-3p
- hsa-miR-6864-3p
- hsa-miR-4775
- hsa-miR-17-5p
- hsa-miR-496
- hsa-miR-6820-3p
- hsa-miR-2682-3p
- hsa-miR-3662
- hsa-miR-125b-5p
- hsa-miR-497-3p
- hsa-miR-507
- hsa-miR-6867-3p
- hsa-miR-30e-5p
- hsa-miR-126-5p
- hsa-miR-181a-2-3p
- hsa-miR-6760-3p
- hsa-miR-4685-3p
- hsa-miR-3163
- hsa-miR-375-3p
- hsa-miR-92a-3p
- hsa-miR-125a-3p
- hsa-miR-1267
- hsa-miR-629-3p
- hsa-miR-4480
- hsa-miR-483-5p
- hsa-miR-764
- hsa-miR-518a-5p
- hsa-miR-6757-3p
- hsa-miR-5696
- hsa-miR-193b-3p
- hsa-miR-1183
- hsa-miR-200a-3p
- hsa-miR-513b-5p
- hsa-miR-450b-5p
- hsa-miR-4524b-3p
- hsa-miR-548e-5p
- hsa-miR-4279
- hsa-miR-33b-5p
- hsa-miR-125a-5p
- hsa-miR-4282
- hsa-miR-6781-3p
- hsa-miR-214-3p
- hsa-miR-3190-5p
- hsa-miR-7107-5p
- hsa-miR-34b-3p
- hsa-miR-30b-5p
- hsa-miR-373-5p
- hsa-miR-4762-5p
- hsa-miR-4287
- hsa-miR-4719
- hsa-miR-6773-3p
- hsa-miR-4735-5p
- hsa-miR-1468-3p
- hsa-miR-8060
- hsa-miR-527
- hsa-miR-10a-5p
- hsa-miR-4469
- hsa-miR-4325
- hsa-miR-668-3p
- hsa-miR-335-3p
- hsa-miR-3613-3p
- hsa-miR-4454
- hsa-miR-371b-5p
- hsa-miR-643
- hsa-miR-367-5p
- hsa-miR-6759-3p
- hsa-miR-6501-5p
- hsa-miR-4715-3p
- hsa-miR-320b
- hsa-miR-8055
- hsa-miR-199a-3p
- hsa-miR-4423-5p
- hsa-miR-664b-3p
- hsa-miR-374b-3p
- hsa-miR-7703
- hsa-miR-4680-5p
- hsa-miR-664a-3p
- hsa-miR-203a-3p
- hsa-miR-141-3p
- hsa-miR-1208
- hsa-miR-4795-3p
- hsa-miR-1277-5p
- hsa-miR-193a-3p
- hsa-miR-24-3p
- hsa-miR-4524a-3p
- hsa-miR-590-3p
- hsa-miR-7113-3p
- hsa-miR-3672
- hsa-miR-3926
- hsa-miR-33a-5p
- hsa-miR-124-3p
- hsa-miR-186-3p
- hsa-miR-4252
- hsa-miR-7154-5p
- hsa-miR-155-5p
- hsa-miR-215-3p
- hsa-miR-3152-5p
- hsa-miR-1250-3p
- hsa-miR-548g-5p
- hsa-miR-153-5p
- hsa-miR-4482-3p
- hsa-miR-892b
- hsa-miR-423-3p
- hsa-miR-744-3p
- hsa-miR-548x-5p
- hsa-miR-548aw
- hsa-miR-30d-5p
- hsa-miR-128-3p
- hsa-miR-3064-3p
- hsa-miR-557
- hsa-miR-30c-5p
- hsa-miR-4280
- hsa-miR-433-3p
- hsa-miR-4774-3p
- hsa-miR-34a-5p
- hsa-miR-888-5p
- hsa-miR-3680-3p
- hsa-miR-129-5p
- hsa-miR-642a-5p
